Sarcoidosis
Homo sapiens, Harmonizome dataset DISEASES Experimental Gene-Disease Association Evidence Scores 2025

A hypersensitivity reaction type IV disease characterized by the growth of collections of inflammatory cells (granulomas) in multiple organs. (Human Disease Ontology, DOID_11335)

Set type: disease
Association: gene-disease associations by integrating evidence from experimental studies
Measurement: genetic association by data aggregation from genome-wide association and other genetic association studies

Genes (14):
C4B, CYP21A2, GPSM3, PRRT1, EGFL8, PPT2, RNF5, PBX2, AGPAT1, TNXB, ATF6B, AGER, NOTCH4, FKBPL
